Gene list: WDR26
Species: Homo sapiens
Database: Enrichr library BioPlex 2017
Set type: proteins that physically interact with the named protein or belong to its complex
Resource: http://bioplex.hms.harvard.edu/

Genes (16):
BMP1 CCDC120 CRIPTO HTRA4 IKZF1 INSL6 JPH4 MAGEA1 MRPL4 PIGT PIP4K2A PRG2 PRG3 PRICKLE3 RMND5A TIGD5
